GO term: 3'-phospho-5'-adenylyl sulfate transmembrane transport
Species: Macaca mulatta
Database: Gene Ontology annotations
Description: The process in which 3'-phospho-5'-adenylyl sulfate is transported across a membrane.
Identifier: GO:1902559
Synonyms: 3'-phosphoadenosine 5'-phosphosulfate transmembrane transport
Parent terms: is a 3'-phosphoadenosine 5'-phosphosulfate transport; is a purine-containing compound transmembrane transport; is a nucleotide transmembrane transport
Aspect: biological process
Evidence codes: IEA electronic annotation

Genes annotated directly (2):
- SLC35B2 (solute carrier family 35 member B2): involved in, IEA
- SLC35B3 (solute carrier family 35 member B3): involved in, IEA
